Axon guidance mediated by Slit Robo
Rattus norvegicus, PANTHER Pathway, Enrichment Map gene sets

Identifier: P00008
Note: members projected from human orthologs

Genes (15):
Abl1, Cxcl12, Cxcr4, Dcc, Ntn1, Ntn3, Ntng1, Rac1, Rac2, Rhoc, Robo1, Slit1, Slit2, Slit3, Srgap1
